Organism: Homo sapiens
Source: CellMarker 2.0
Tissue: Ileum
Condition: normal

Marker genes (4):
- ALPI (alkaline phosphatase, intestinal): experiment (PMID 34309190)
- FABP6 (fatty acid binding protein 6): experiment (PMID 34309190)
- APOA1 (apolipoprotein A1): experiment (PMID 34309190)
- BEST4 (bestrophin 4): experiment (PMID 34309190)

Cell type: Enterocyte, Ileum
Cell Ontology: CL:0000584
Papers: Single-cell transcriptomics reveals immune response of intestinal cell types to viral infection. Molecular systems biology 2021 (PMID 34309190)
